# Cerebral ventricle cancer

Organism: Homo sapiens
Source: Enrichr library Rare Diseases AutoRIF Gene Lists
Set type: genes associated with a disease
Resource: https://amp.pharm.mssm.edu/geneshot/

Genes (102):
AFP, NF2, ABCG2, POR, DCX, GSC, NF1, TTR, SYP, RELA, C5, SGCA, NSF, MIB1, NES, SMARCB1, POLE, SOX2, L1CAM, CDKN2A, CD68, MKI67, HP, TSC1, CEL,
KIAA1549, KY, TTPA, FES, GAL, E2F1, TSC2, CXCL12, EGF, CSK, CEACAM5, ARC, NKX2-1, MAP2, APOE, FGFR1, SCT, POMC, ANG, CD99, STAR, CHI3L1, PIK3CA, C6, BAD,
MTOR, RAN, BRAF, CAST, C2, ERBB2, MAL, TP53, CXCR4, GPI, GAN, APP, NGF, CCS, GARS1, IDE, MCC, TG, PROM1, TNF, STRAP, OLIG2, CHAT, PAX6, NOTCH1,
PRKN, MGMT, SHH, EPCAM, AIDA, AVP, REN, SRI, PCNA, AGA, RHO, C3, CD34, MYC, VHL, FGF2, AQP4, IDH1, GFAP, SRC, CD44, IDH2, ABCB1, PALM, EGFR,
BCR, MMUT
